Organism: Mus musculus
Source: miEAA, miRTarBase mature

microRNAs (21):
- mmu-miR-18a-5p
- mmu-miR-18b-5p
- mmu-miR-3066-5p
- mmu-miR-3071-5p
- mmu-miR-340-5p
- mmu-miR-3473c
- mmu-miR-3964
- mmu-miR-453
- mmu-miR-466d-5p
- mmu-miR-466f
- mmu-miR-466g
- mmu-miR-466h-5p
- mmu-miR-466i-5p
- mmu-miR-466j
- mmu-miR-466k
- mmu-miR-466l-5p
- mmu-miR-466m-5p
- mmu-miR-5119
- mmu-miR-669m-5p
- mmu-miR-883a-3p
- mmu-miR-883b-3p

microRNA set: Rab11fip1
